Organism: Mus musculus
Source: Alliance of Genome Resources disease annotations
Evidence codes: IEA electronic annotation

Associated genes (1):
- Scyl2 (SCY1-like 2 (S. cerevisiae)): implicated via orthology, IEA based on SCYL2 (Hsa)

Disease: arthrogryposis multiplex congenita-4
An arthrogryposis multiplex congenita that has material basis in homozygous mutation in the SCYL2 gene on chromosome 12q23.
Identifier: DOID:0080980
Synonyms: AMC4; AMCNACC; neurogenic arthrogryposis multiplex congenita 4 with agenesis of the corpus callosum; neurogenic arthrogryposis multiplex congenita with agenesis of the corpus callosum; SCYL2-RELATED DISORDER; Zain syndrome
Parent terms: is a arthrogryposis multiplex congenita
